Organism: Rattus norvegicus
Source: miEAA, miRWalk GO mature

microRNAs (1):
- rno-miR-21-5p

microRNA set: GO0031593 polyubiquitin binding
